Organism: Caenorhabditis elegans
Source: WormBase phenotype annotations

Genes whose perturbation gives this phenotype (1):
- pcs-1 (Glutathione gamma-glutamylcysteinyltransferase): (allele) WBPaper00036020

Phenotype: phytochelatin synthesis deficient
Animals do not produce the same amount of functional phytochelatins as measured in control worms. Phytochelatins are any of a group of peptides that bind metals (Cd, Zn, Cu, Pb, Hg) in thiolate coordination complexes.
Identifier: WBPhenotype:0002243
Parent terms: is a biosynthesis variant
